Organism: Homo sapiens
Source: miEAA, miRPathDB GO Biological process mature

microRNAs (4):
- hsa-miR-17-5p
- hsa-miR-18a-5p
- hsa-miR-324-5p
- hsa-miR-3939

microRNA set: entrainment of circadian clock by photoperiod
